Disease: renovascular hypertension
Species: Xenopus tropicalis
Database: Alliance of Genome Resources disease annotations
Description: Hypertension due to RENAL ARTERY OBSTRUCTION or compression.
Identifier: DOID:1591
Synonyms: Goldblatt Hypertension; Goldblatt Syndrome; renal vascular hypertension
Parent terms: is a renal hypertension
Evidence codes: IEA electronic annotation

Associated genes (38):
- LOC100497196 (prolactin): marker via orthology, IEA based on Prl (Rno)
- dyrk1a (dual specificity tyrosine-(Y)-phosphorylation regulated kinase 1A): marker via orthology, IEA based on Dyrk1a (Rno)
- gja5 (gap junction protein alpha 5): marker via orthology, IEA based on Gja5 (Rno)
- cxcl9 (C-X-C motif chemokine ligand 9): implicated via orthology, IEA based on Cxcl10 (Rno)
- pdgfa (platelet derived growth factor subunit A): marker via orthology, IEA based on Pdgfa (Rno)
- ptgs1 (prostaglandin-endoperoxide synthase 1): implicated via orthology, IEA based on Ptgs1 (Rno)
- slc9a3 (solute carrier family 9 member A3): marker via orthology, IEA based on Slc9a3 (Rno)
- LOC100488536 (hepatitis A virus cellular receptor 1 homolog): marker via orthology, IEA based on HAVCR1 (Hsa)
- hdac8 (histone deacetylase 8): marker via orthology, IEA based on Hdac8 (Rno)
- mpo (myeloperoxidase): marker via orthology, IEA based on Mpo (Rno)
- agtr2 (angiotensin II receptor type 2): implicated via orthology, IEA based on Agtr2 (Rno)
- camk2d (calcium/calmodulin dependent protein kinase (CaM kinase) II delta): marker via orthology, IEA based on Camk2d (Rno)
- lama2 (laminin subunit alpha 2): marker via orthology, IEA based on Lama2 (Rno)
- agtr1 (angiotensin II receptor type 1): implicated via orthology, IEA based on Agtr1a (Rno) | marker via orthology, IEA based on Agtr1a (Rno), Agtr1b (Rno)
- g6pd (glucose-6-phosphate dehydrogenase): marker via orthology, IEA based on G6pd (Rno)
- cxcl10 (C-X-C motif chemokine ligand 10): implicated via orthology, IEA based on Cxcl10 (Rno)
- gja1 (gap junction protein alpha 1): marker via orthology, IEA based on Gja1 (Rno)
- adrb1 (adrenoceptor beta 1): implicated via orthology, IEA based on Adrb1 (Rno)
- epx (eosinophil peroxidase): marker via orthology, IEA based on Mpo (Rno)
- srsf1 (serine/arginine-rich splicing factor 1): marker via orthology, IEA based on Srsf1 (Rno)
- ptgds (prostaglandin D2 synthase): marker via orthology, IEA based on LCN2 (Hsa)
- ace (angiotensin I converting enzyme): implicated via orthology, IEA based on Ace (Rno)
- fn1 (fibronectin 1): implicated via orthology, IEA based on Fn1 (Rno)
- ptger3 (prostaglandin E receptor 3): marker via orthology, IEA based on Ptger3 (Rno)
- slc9a1 (solute carrier family 9 member 1): marker via orthology, IEA based on Slc9a1 (Rno)
- ctsg (cathepsin G): marker via orthology, IEA based on Cma1 (Rno)
- prl (prolactin, gene 1): marker via orthology, IEA based on Prl (Rno)
- nos1 (nitric oxide synthase 1): marker via orthology, IEA based on Nos1 (Rno)
- adm (adrenomedullin): marker via orthology, IEA based on ADM (Hsa)
- avpr1a (arginine vasopressin receptor 1A): marker via orthology, IEA based on Avpr1a (Rno)
- ccnd2 (cyclin D2): marker via orthology, IEA based on Ccnd2 (Rno)
- timd4 (T cell immunoglobulin and mucin domain containing 4): marker via orthology, IEA based on HAVCR1 (Hsa)
- eif4g2 (eukaryotic translation initiation factor 4 gamma, 2): marker via orthology, IEA based on Eif4g2 (Rno)
- cxcr3.2 (C-X-C motif chemokine receptor 3 gene 2): implicated via orthology, IEA based on Cxcr3 (Rno)
- prl.2 (prolactin, gene 2): marker via orthology, IEA based on Prl (Rno)
- rela (RELA proto-oncogene, NF-kB subunit): marker via orthology, IEA based on Rela (Rno)
- LOC101732468 (hepatitis A virus cellular receptor 1 homolog): marker via orthology, IEA based on HAVCR1 (Hsa)
- ren (renin): marker via orthology, IEA based on REN (Hsa)
